# Microcephaly with Simplified Gyral Pattern

Organism: Homo sapiens
Source: Rat Genome Database disease ontology annotations
Evidence codes: IAGP association of genotype and phenotype

Genes annotated directly (8):
- RELN (reelin): IAGP from ClinVar
- ASPM (assembly factor for spindle microtubules): IAGP from ClinVar PMID:25741868
- ABCC9 (ATP binding cassette subfamily C member 9): IAGP from ClinVar
- TUBA1A (tubulin alpha 1a): IAGP from ClinVar PMID:25741868
- CDH4 (cadherin 4): IAGP from ClinVar PMID:29706646
- ADGRV1 (adhesion G protein-coupled receptor V1): IAGP from ClinVar PMID:25741868
- CTCF (CCCTC-binding factor): IAGP from ClinVar PMID:25741868
- SPTAN1 (spectrin alpha, non-erythrocytic 1): IAGP from ClinVar PMID:25741868

Identifier: DOID:9007097
Parent terms: is a microcephaly
